GO term: microautophagy
Species: Canis lupus familiaris
Database: Gene Ontology annotations
Description: A type of autophagy where cytosolic components are ingested by late endosomes, lysosomes or yeast-type lytic vacuoles by direct invagination of the compartment membrane without prior sequestration into an autophagosome. The engulfing membranes fuse, resulting in the lysosomal delivery of the cargo wrapped in a single membrane derived from the invaginated lysosomal membrane.
Identifier: GO:0016237
Parent terms: is a autophagy
Child terms with annotated genes: piecemeal microautophagy of the nucleus (18); late endosomal microautophagy (1)
Aspect: biological process
Evidence codes: IEA electronic annotation

Genes annotated directly (1):
- ATG4B (autophagy related 4B cysteine peptidase): involved in, IEA

Further genes annotated to more specific terms (18):
- ULK3 (unc-51 like kinase 3)
- ATG2B (autophagy related 2B)
- ATG4C (autophagy related 4C cysteine peptidase)
- SNX7 (sorting nexin 7)
- ATG4D (autophagy related 4D cysteine peptidase)
- ATG12 (autophagy related 12)
- ATG2A (autophagy related 2A)
- ULK1 (unc-51 like autophagy activating kinase 1)
- RB1CC1 (RB1 inducible coiled-coil 1)
- ULK2 (unc-51 like autophagy activating kinase 2)
- VPS4A (vacuolar protein sorting 4 homolog A)
- ATG9B (autophagy related 9B)
- ATG7 (autophagy related 7)
- ATG9A (autophagy related 9A)
- SNX30 (sorting nexin family member 30)
- ATG4A (autophagy related 4A cysteine peptidase)
- ATG5 (autophagy related 5)
- ATG13 (autophagy related 13)
